Organism: Drosophila melanogaster
Source: Gene Ontology annotations
Aspect: biological process
Evidence codes: IGI genetic interaction; IMP mutant phenotype

Genes annotated directly (9):
- Atf-2 (Activating transcription factor-2): involved in, IMP PMID:15788564
- Dh44-R2 (Diuretic hormone 44 receptor 2): involved in, IMP PMID:19749107
- Gyc76C (Guanylyl cyclase at 76C): involved in, IMP PMID:21893139
- MAPk-Ak2 (MAP kinase activated protein-kinase-2): involved in, IMP PMID:21829386
- Mnn1 (Menin 1): involved in, IMP PMID:16260610
- NFAT (NFAT nuclear factor): involved in, IMP PMID:17368199
- p38b (p38b MAP kinase): involved in, IGI with FB:FBgn0265193 PMID:15788564; IMP PMID:19917724; IMP PMID:21829386
- ppk11 (pickpocket 11): involved in, IMP PMID:12848938
- ppk19 (pickpocket 19): involved in, IMP PMID:12848938

Further genes annotated to more specific terms (1):
- Mekk1 (Mekk1)

GO term: response to salt stress
Any process that results in a change in state or activity of a cell or an organism (in terms of movement, secretion, enzyme production, gene expression, etc.) as a result of a stimulus indicating an increase or decrease in the concentration of salt (particularly but not exclusively sodium and chloride ions) in the environment.
Identifier: GO:0009651
Synonyms: response to ionic osmotic stress; salinity response
Parent terms: is a response to osmotic stress
Child terms with annotated genes: hyperosmotic salinity response (1); cellular response to salt stress (1)
